microRNA set: Prolactin receptor signaling
Species: Homo sapiens
Database: miEAA, miRPathDB Reactome mature

microRNAs (2):
- hsa-miR-554
- hsa-miR-493-3p
